GO term: lead ion binding
Species: Gallus gallus
Database: Gene Ontology annotations
Description: Binding to lead (Pb) ions.
Identifier: GO:0032791
Parent terms: is a metal ion binding
Aspect: molecular function
Evidence codes: IEA electronic annotation

Genes annotated directly (1):
- PLSCR1 (phospholipid scramblase 1): enables, IEA
